Term: ileum
Species: Homo sapiens
Database: TISSUES (Jensen lab), knowledge channel; confidence from 1 to 5
Description: The last division of the small intestine extending between the jejunum and large intestine.
Identifier: BTO:0000620
Parent terms: part of small intestine; part of ileocecum
Child terms with annotated genes: ileal mucosa (43)
Aspect: BrendaTissueOBO

Genes annotated directly: confidence 4, UniProtKB-RC (49):
SUSD2, TMEM260, DENND1C, NABP1, PPP4R3A, CIDEB, VSIG10, GUCA2A, VPS35, FAM13A, SLC13A1, CDC42EP4, C14orf119, CHN2, MARCHF1, HKDC1, NAALADL1, PID1, B3GNT6, CTSC, DCAF10, CREB3L3, CDHR3, FABP6, DHX35,
POF1B, MFN1, MLLT6, TTC38, METTL25, RNF20, SLC10A2, HHLA2, TM4SF20, PLA2G2A, VIRMA, MAGI3, SP110, PEX26, YTHDF1, BANK1, FAM111A, COG4, PAG1, TMIGD1, TERF2IP, HCK, CTSZ, SLITRK6
